Organism: Homo sapiens
Source: singleCellBase
Tissue: Heart

Markers, PMID 31589297 (3):
- ITLN1 (intelectin 1)
- KRT19 (keratin 19)
- PRG4 (proteoglycan 4)

Cell type: Meso, Heart
Papers: Cell atlas of the foetal Human heart and implications for autoimmune-mediated congenital heart block
